Gene set: HFE2
Species: Homo sapiens
Database: Harmonizome dataset Pathway Commons Protein-Protein Interactions
Description: hemochromatosis type 2 (juvenile). The product of this gene is involved in iron metabolism. It may be a component of the signaling pathway which activates hepcidin or it may act as a modulator of hepcidin expression. It could also represent the cellular receptor for hepcidin. Alternatively spliced transcript variants encoding different isoforms have been identified for this gene. Defects in this gene are the cause of hemochromatosis type 2A, also called juvenile hemochromatosis (JH). JH is an early-onset autosomal recessive disorder due to severe iron overload resulting in hypogonadotrophic hypogonadism, hepatic fibrosis or cirrhosis and cardiomyopathy, occurring typically before age of 30. [provided by RefSeq, Jul 2008] (NCBI Entrez Gene Database, 148738)
Link: http://www.ncbi.nlm.nih.gov/gene/148738
Set type: interacting protein
Association: protein-protein associations from low-throughput or high-throughput protein-protein interaction data
Measurement: association by data aggregation

Genes (5):
- MAP3K7 (mitogen-activated protein kinase kinase kinase 7)
- SMAD5 (SMAD family member 5)
- SMAD9 (SMAD family member 9)
- TAB1 (TGF-beta activated kinase 1 (MAP3K7) binding protein 1)
- TAB2 (TGF-beta activated kinase 1 (MAP3K7) binding protein 2)
